GeneRIF Biological Term Annotations
Organism: Homo sapiens
Source: Harmonizome
Statements describing functions of genes distilled from biomedical publications

isca1: IBA57, ISCA1, ISCA2, CIAO3
  iron-sulfur cluster assembly 1. ISCA1 is a mitochondrial protein involved in the biogenesis and assembly of iron-sulfur clusters, which play a role in electron-transfer reactions (Cozar-Castellano et al., 2004 [PubMed 15262227]).[supplied by OMIM, Mar 2008] (NCBI Entrez Gene Database, 81689)
leiomyomasecreted: BMP2, TGFB3
x11l: APBA1, APBA2, APP, NECAB3
alox12: ALOX12, ALOX15, GSTM1, RUNX1
  arachidonate 12-lipoxygenase.  (NCBI Entrez Gene Database, 239)
crispld2: CALCA, CRISPLD1, CRISPLD2
  cysteine-rich secretory protein LCCL domain containing 2.  (NCBI Entrez Gene Database, 83716)
strumpellin: WASHC5, WASH6P
ntsr1: GHSR, NTS, NTSR1, NTSR2
  neurotensin receptor 1 (high affinity). Neurotensin receptor 1 belongs to the large superfamily of G-protein coupled receptors. NTSR1 mediates the multiple functions of neurotensin, such as hypotension, hyperglycemia, hypothermia, antinociception, and regulation of intestinal motility and secretion. [provided by RefSeq, Jul 2008] (NCBI Entrez Gene Database, 4923)
klf17: ID1, KLF17, TP53, TWIST1
lingo1: APP, LINGO1, LINGO2, NGFR, WNK1, WNK3
  leucine rich repeat and Ig domain containing 1.  (NCBI Entrez Gene Database, 84894)
lhpp: HTR1A, LHPP
  phospholysine phosphohistidine inorganic pyrophosphate phosphatase.  (NCBI Entrez Gene Database, 64077)
rab11fip2: EHD3, RAB11FIP2, VPS4A
  RAB11 family interacting protein 2 (class I).  (NCBI Entrez Gene Database, 22841)
cyp3a533: CYP2C19, CYP3A4, CYP3A5
cyp21a1p: CYP21A1P, CYP21A2
elf3: AR, CLDN7, ELF3, ETV3, MMP13, TGFBR2
  E74-like factor 3 (ets domain transcription factor, epithelial-specific ).  (NCBI Entrez Gene Database, 1999)
sar1a: SAR1A, SAR1B
  secretion associated, Ras related GTPase 1A.  (NCBI Entrez Gene Database, 56681)
teratozoospermia: BSCL2, NOX5, SEPTIN12
  presence of structurally anomalous spermatozoa in the semen; malformations include the physical bending of the sperm to produce kinks or bends (Experimental Factor Ontology, EFO_0002625)
etnk2: PLAT, REN
  ethanolamine kinase 2. The protein encoded by this gene is a member of choline/ethanolamine kinase family which catalyzes the first step of phosphatidylethanolamine (PtdEtn) biosynthesis via the cytidine diphosphate (CDP) ethanolamine pathway. Alternative splicing results in multiple transcript variants. [provided by RefSeq, Jul 2014] (NCBI Entrez Gene Database, 55224)
ackr3: ACKR3, CXCL12
hsamir15ahsamir161: MIR15A, MIR16-1
osteochondral: BMPR1A, CTNNB1, HFE, NELL1, SF3B4
cuta: APP, BACE1, CUTA
  cutA divalent cation tolerance homolog (E. coli).  (NCBI Entrez Gene Database, 51596)
pvalue103: CD46, CFH
pla1: DDHD2, ITGB3, LIPH, POU2F3
paqr7: PAQR5, PAQR7, PAQR8
  progestin and adipoQ receptor family member VII.  (NCBI Entrez Gene Database, 164091)
lmtk3: ITGB1, LMTK3, MIR34A
  lemur tyrosine kinase 3.  (NCBI Entrez Gene Database, 114783)
esyt2: ESYT1, ESYT2, ESYT3
  extended synaptotagmin-like protein 2.  (NCBI Entrez Gene Database, 57488)
sema3g: NRP2, SEMA3G
gtoc: IL18, IRF6
atg8lc3: HTT, MAP1LC3A, SQSTM1
nonra: A1BG, AHSG, GFAP, GSN, VIM
